negative regulation of glycoprotein biosynthetic process (GO:0010561)
Homo sapiens, miEAA, GO Annotations mature

microRNAs (2):
hsa-miR-520c-3p, hsa-miR-144-3p
